Organism: Sus scrofa
Source: Gene Ontology annotations
Aspect: molecular function
Evidence codes: IBA biological aspect of ancestor; IEA electronic annotation

Genes annotated directly (2):
- NPY5R (neuropeptide Y receptor Y5): enables, IBA; IEA
- NPY1R (neuropeptide Y receptor Y1): enables, IEA

GO term: pancreatic polypeptide receptor activity
Combining with pancreatic polypeptide PP to initiate a change in cell activity.
Identifier: GO:0001602
Parent terms: is a neuropeptide Y receptor activity
